Organism: Mus musculus
Source: MSigDB 2026.2.Mm, Mammalian Phenotype Ontology

Members (7):
- Aire (autoimmune regulator)
- Eaf2 (ELL associated factor 2)
- Elac2 (elaC ribonuclease Z 2)
- Htr3a (5-hydroxytryptamine (serotonin) receptor 3A)
- Lhcgr (luteinizing hormone/choriogonadotropin receptor)
- Slc33a1 (solute carrier family 33 (acetyl-CoA transporter), member 1)
- Tmprss2 (transmembrane protease, serine 2)

Gene list: MP_PROSTATE_GLAND_INFLAMMATION
local accumulation of fluid, plasma proteins, and leukocytes in the prostate
Exact source: MP:0003608
